r5 part of the cochlear column
Mus musculus (genes given as human orthologs), Harmonizome dataset Allen Brain Atlas Adult Mouse Brain Tissue Gene Expression Profiles

Set type: tissue
Association: gene-tissue associations by differential expression of gene across tissues
Measurement: gene expression by in situ hybridization

High expression (1644):
CREB5, RHOT2, SCNN1B, CFAP57, ETNK2, MAGEB1, ARHGEF2, SH2B1, USO1, CSNK1G2, ANKAR, NAT2, ENTPD2, ARHGEF19, FOXR2, FBN1, UBE2T, HSF2, SLC25A20, RTEL1, ETFRF1, CCDC54, ACTR6, SSTR3, PROSER1,
ADGRA2, TGS1, ADGRG4, ADGRF3, DAZ2, METTL4, PITX3, FKBP14, TRAF2, DCAF4, NDP, GPR150, GPR119, FMO4, TAX1BP1, KANK2, MOB1B, XKR8, ZNF383, IL6, GOSR1, MNMIP1, CDH17, CARD9, TMEM108,
PIK3CG, CLDN6, HELB, TAF6, TP53BP2, OCA2, NOL10, SLC12A2, LRP5, POC1A, FAM120A, HOXD8, CLU, ABHD5, NCR1, PLK3, LAMB2, MTHFD1L, CFAP206, PIR, OR51S1, UVRAG, SLC26A2, ZZEF1, C1RL,
SULT1C2, MRPL18, ADGRA3, PAG1, SSPOP, HIC1, OR11L1, GAS6, SOD3, REC8, MPHOSPH10, ESPNL, LRRC39, FANCM, CCR9, ITIH2, CD74, CORO2A, POMC, OLIG2, PLSCR4, XPA, PDK4, ABCG8, ENG,
NUDT9, NME3, FRMPD1, FAP, IL6ST, TAX1BP3, ENPP2, PLEKHG6, CCR3, NCKAP1L, TMEM26, HPDL, CDYL, TBC1D1, CCR5, TNFSF13, TCP11L1, UCP2, TAS2R39, NRTN, NFYA, CKAP2, NIBAN2, CLMP, PIGF,
LYPD3, PRR15, MPPE1, TRIM71, DTNA, MRPL13, RAB3IL1, MARCHF8, HEPH, NEU1, YARS2, KPTN, EDARADD, TNFRSF1A, MFAP4, PRDM9, TARS2, MMUT, KIAA1191, CTNNA1, SPTA1, FKBP9, BAX, OR6K2, MRC2,
PIPOX, HPGD, USH1C, ANKRD33B, SYPL1, RHBDF2, IGF2BP2, GPR68, NDST2, FKBP7, NOTCH2, MIGA1, LIM2, ELMO3, SLC35G1, FETUB, EPHX1, CAMKMT, SERPINH1, TBC1D9, BMP6, MITD1, C8B, CYSLTR1, EIF3G,
PIN1, MRPL1, ACKR4, CCNO, KDM8, PPIB, ATAD2B, P2RX7, WDR86, FOLR1, CLCA1, EIF2A, COL9A3, IGFBP7, TMEM232, NXNL2, ABHD2, FBN2, THYN1, TSPO, GGACT, LDAF1, MCOLN3, RBP1, UBE2F,
LIF, SYNRG, APOA2, TSSK3, SNTA1, PHGDH, PRXL2C, ALPK1, FBLN5, PHKB, CNOT2, YAE1, REXO2, KAZALD1, SPG11, CEP70, ZNF691, NPAT, ESPL1, TMEM147, ERLIN2, NDUFA7, NELFE, UNC13C, NOL8,
STEAP4, PKD2, SSTR5, UNC13D, C9orf78, ADAMTSL5, ENPP6, MCOLN2, ZSWIM7, ERCC3, EFEMP2, LAPTM4A, NAAA, SLC24A5, F11R, ELK3, HYAL3, ETV2, TBC1D7, SCARF1, STK3, CFAP91, LCP1, SOSTDC1, SLCO4A1,
TMEM205, LYZ, CCL20, POLE2, PDGFB, C8orf82, PSMD4, CYBA, PDHA1, LIAT1, ZCCHC4, CST9L, ADAM2, STXBP4, MYBBP1A, SLC19A1, WLS, DPPA5, HAX1, PRXL2A, TBATA, KCNE2, MIDEAS, MYO7A, HIP1,
PRRG3, UPF1, ACAA2, ZNF764, FZD4, IMPG2, GRB7, CD164, CFAP298, SLC4A5, ALDH6A1, C12orf60, CCDC157, HS3ST1, SNAPC4, RAP2C, DAAM2, RANBP10, POP4, ACE, TBC1D10A, MAPK1IP1L, EIF4A3, S1PR4, ANXA10,
ANKMY1, TRPM3, FBRS, KRT23, CLTB, ADGRF2P, FRRS1, HOXA9, FAM110C, FOXD1, MSX1, IGFBPL1, SCX, TRNAU1AP, CD7, CFAP65, CNOT4, FSTL3, NEDD1, TMEM100, BCO1, ESM1, BUB1, GOLGA1, SLC29A4,
MMS19, CD81, CTNND1, CD300E, ZNF658, PIGP, CPED1, FOXC1, CXCR6, TRPV4, ATP11A, STEAP1, ZC3H12B, COX10, LVRN, TINAGL1, HADHA, AQP5, GNAT3, CD82, SOX13, COL8A2, ZDHHC5, KRT7, CAB39L,
TSG101, SYVN1, RAB2B, CNOT8, F2RL3, ECRG4, SLC16A9, ALDH7A1, AXL, CENPF, EMB, UBXN10, SIRT5, STAC2, NCSTN, TMEM72, DQX1, ARMH3, PHPT1, ACADSB, ADGRE1, MYO1C, OR52J3, NEMP1, EPN3,
NELL1, WDHD1, ZNF267, PDIA4, PPP2R1B, PGPEP1, ZNF317, CDT1, MTUS2, MTARC1, C5orf52, ADAMTS4, S1PR2, FAM234A, H1-2, INO80, CA12, TMPRSS6, LRFN4, CYP2U1, SYTL1, SLC27A1, CYP27A1, DTYMK, SNED1,
SLC13A4, OGDH, ALPL, ATP5PD, EVI2B, CYP1A2, FST, TEAD1, RAPGEF3, IRF1, TMEM237, TMEM101, TPCN1, FMO5, SEMA3B, STAT6, TBC1D2B, CCL13, SCAMP4, PRR32, DNAJC19, ADORA2B, MARCHF3, SDS, CCND3,
NDUFV2, ATP5F1C, GCM1, REX1BD, CP, PSENEN, NUP210, GP1BA, AGPAT2, R3HCC1L, SLK, STX18, INPP1, FNDC3B, ARHGEF12, MRPL58, C1orf115, TULP1, ITIH5, FXYD1, MTRES1, COL1A2, TTR, PTGIR, COX7A1,
SPATC1, LMX1B, MTREX, PYGO2, GLUL, BGN, EPAS1, KLHL26, C1QTNF5, BZW2, MZT2A, CDC34, CCR1, SHMT1, ZNF488, AKR1D1, SGK1, MELTF, FCGRT, CFAP263, HEMK1, C5AR2, MS4A3, KL, OTX2,
CYB561, ARMH1, GOLPH3, PBXIP1, BAMBI, RBMX, TCL1A, SSRP1, NNMT, CWC22, MXD3, PRKD3, TNS2, MPI, OSR1, GNG5, EPHX4, HOGA1, TEK, MRPL17, FRMD4A, PDIA6, TDRD9, COLEC12, TMEM245,
PHLDB2, MYO1D, SSUH2, EPX, EIF2B4, IQUB, RDH5, INHBE, MLLT1, ECH1, SCUBE3, ANKRD13D, MGMT, NAF1, ACOX2, SLC5A6, SFRP2, SLC44A3, POU2F3, ICAM2, PCOLCE, MGP, TSEN54, GSTO1, TKTL1,
AGA, GRK1, HMGCS2, PCYT2, PABIR1, SMPD1, DDX60, ACER2, B2M, RNASET2, CLDN1, RHOG, PSAP, ACACB, CLDN2, NID2, EPM2A, COL1A1, DHX40, GTF2E2, TPP1, NCAPD2, EFCAB14, FADS2, RPS10,
MPDU1, OGFOD3, IQCE, RFC3, WFDC2, MIPOL1, CSRNP1, CRB2, TMEM98, LKAAEAR1, CASQ1, ATP6AP2, TMEM95, SFRP1, INHBB, PRRG2, GLTP, SH2D1A, MRGPRF, DHTKD1, STIL, CARNS1, RIBC1, GJA8, ZCCHC8,
ABCA4, DCUN1D1, PARVA, ACOT12, CD48, RAD54L, PICALM, P2RY12, ANAPC1, ZBTB35, GDF7, ID1, MOXD1, HECA, RBM15B, CCDC60, CLEC14A, MCM5, CFAP54, SLC16A4, MATN3, ERCC6L, BORA, KIAA1614, CCPG1,
NPR3, TEX12, MIXL1, OR52D1, AQP1, ITGB7, SVEP1, TOR3A, FLJ22184, CASS4, GCA, STARD13, ELOA, ISY1-RAB43, PDLIM4, PATE2, CDH3, OR4D6, SPACA9, FAM180A, TRIML1, GSTM5, COX6B1, IFNAR1, NUAK2,
SPEF1, TBXA2R, NDST1, SLC25A30, TNS4, GALK1, MR1, PAPOLA, RMI1, YIPF3, LAG3, COL8A1, PRAM1, CHCHD6, USP54, SORBS3, CXCR5, FADS3, MIOS, CCDC13, GSN, CEP85, UPP1, TCP11X2, S100A3,
LPAR3, TLX1, PRSS33, VCAM1, ALS2CL, SLC31A1, PPCS, ROBO4, PDSS1, MAVS, CRTAP, SF3A1, PKN2, ANKRD29, MAPKAPK2, CCDC106, LOC81691, LRG1, TMCC3, HOXC5, STRA6, SEC11C, CILK1, NEK2, PCTP,
BCL9L, FREM1, KYAT3, RPL27, F13A1, H2BC10, FGD2, ENTPD5, FZD2, CYSRT1, TRMT9B, SLC36A3, C5AR1, TGFB3, AMFR, ZNF217, ADCY10, TIMD4, MRPL49, HGFAC, UBE2D2, PTGDS, TSSK1B, RGMB, KIF5B,
SLAIN2, ARPC1B, ITGB5, SCPEP1, LOC152586, MXRA8, ADAM29, NRARP, DPY19L4, P2RY13, AOX1, PCIF1, ARHGDIB, MS4A1, VILL, MYH4, TLK1, RCOR1, CHST14, CEMIP, PPARG, WIPF1, RBM8A, ETS1, DAB2IP,
SPAST, AP5S1, C15orf61, SREBF1, RFX2, THAP2, PDGFA, ARID5A, F9, LDLRAP1, MFRP, SLC75A1, SUCNR1, RASSF8, PLIN4, FBXW8, MORC4, MMP2, EDA2R, EEF2, PCF11, TAS2R14, LRRC32, MAN2B1, KIRREL1,
MAPK4, ADRB2, STRIP1, CCDC63, EFEMP1, COIL, PLEKHG2, QKI, LPAR2, NAT1, ALKBH1, OLFML1, NRAS, BFSP2, PRPF4, IL13, HNRNPA2B1, METTL23, SPRYD4, ZNF474, LAMC1, NDE1, CLEC6A, ZKSCAN8, FOXH1,
ICOS, PHF7, FAF1, COPE, ODAD4, P4HB, CXCL16, HMX2, MED12, SGK2, TRIM25, ST13, LOC100652824, DNASE1L3, OTUD7B, CYP2C8, HOXB2, MZB1, TNFSF12, SLC39A4, COL4A4, SIGLEC1, PARP16, ACE2, ENPEP,
SLC2A5, SPAG6, APAF1, OCLN, FFAR4, MTARC2, INIP, SYNE2, CPXCR1, PRLR, SLC35D4, HSPA5, OTULINL, MAPK15, DSTN, LRRK1, RELA, COX6B2, SPATS2, VAMP8, CENPU, ACSM2A, IL21, OSBPL1A, DBT,
SNRNP40, ZBTB48, MAFB, BDH2, NRM, BLVRB, SMPDL3A, CD22, DTX2, FBXW9, BBS9, SH2D4B, SULF1, IGFBP2, CHST15, ATRAID, GPR174, RNF207, NCKAP5, MED4, CNN3, LRRC1, ECM2, MRI1, CCDC117,
IQCF1, ADGRG3, PDLIM2, CCDC85A, MRPS21, SP110, DGKK, CSRNP2, SMARCE1, HBP1, HP, PP2D1, SYCE3, SLC28A1, TCN2, PRELP, UGT2B7, NRXN1, WDR36, ABCC1, BMPR1A, ATL3, ATG16L2, PSMD10, HPS4,
MPP7, VARS2, NABP2, FBXW10, PSMD12, TXNL4B, STAP2, LYSMD3, CCNG1, NFKBIE, ARF6, ZFYVE1, RPAP2, PHACTR2, GRIN3B, PPM1G, CIDEB, TBXAS1, ATP1A4, NCOA2, MEF2B, SUV39H2, JHY, PLD2, GFM2,
WFIKKN2, MTRR, SH3BP1, BCAM, HGSNAT, OR9Q1, HFE, DRC7, CCR2, RAB11B, GPS2, CLHC1, GUCA1B, ZNF174, PCK1, ERLEC1, OTUD6B, LGALS3BP, ERGIC1, IL1R1, GPR176, ARMC12, SLC39A12, INPPL1, PIEZO2,
CCDC126, EZR, TAF4B, TPT1, RIN3, AQP3, PAFAH2, ZDHHC9, TIMP3, EIF2S3, CDNF, SBSN, IDH3A, TCAIM, GPN2, CFAP97, EXOC3L2, FIMP1, SLC46A1, PLAAT5, ZUP1, VTA1, E2F1, EXO5, NAALAD2,
ATP2C1, CHID1, GNAS, MIER2, CCRL2, RINL, ZNF598, NME8, ZFP69, NUDT12, CFAP96, ALKBH3, SPRY1, PLPPR1, CDK5RAP2, ARL3, DDX3Y, LYPLAL1, TERT, STK4, ADA, LPAR4, NAALADL2, DLX5, ROM1,
RBM38, SNX24, HSD3B7, EGFL8, FGB, SFXN4, S100A1, VPS53, MYH11, SLC27A2, LRP6, PHLDB1, PPFIBP2, TIMM44, RASSF7, KIF11, YBX3, DCTPP1, PHF23, PIDD1, HADHB, ANK1, MED27, GLDN, SOAT1,
DHRS11, XPO4, GATAD2A, TMEM177, TTC21A, WSCD1, REG3A, CNTFR, CA14, RRP36, SERPINB1, POLR3E, TRAF5, TMEM220, EMX2, OR2T1, CALR, IGF2, CIMIP6, SLC35B3, HIGD2A, AQP4, ADGRG7, MCAT, ELOVL4,
BRS3, PRCC, IMPA2, ARHGEF5, TAP1, RASGRP4, TAT, ARL11, ENTR1, CNOT1, TRMT5, CD226, HAGH, TNFRSF12A, FGF9, NYX, LRRC26, ANAPC13, CHIA, MAPK14, PTH1R, MCUR1, GRK2, ZNF438, BRF1,
VASN, REEP5, HS6ST1, HTR3B, ATP4A, ADI1, CCL2, ABHD3, ABCD4, DNMT3L, EPCIP, ABCB7, C5orf15, FBXL21P, SIRT3, BOLA3, YIPF6, MBNL3, CCR4, UACA, SLC25A19, SLC25A31, FBLN1, SLC43A1, PDS5B,
KCNJ13, CAVIN1, JAML, CFB, UBE2V1, AKAP13, ZNF24, ANXA9, GFPT2, CKM, METRNL, THEM5, IGF2BP3, DVL3, TRMO, HSPD1, KCNK7, PTGFR, TSPAN9, C16orf46, AMOTL2, SLC22A25, NAGPA, AGMO, RPS13,
ZFP28, ACTRT2, HOATZ, PKN3, FAM241B, SLC22A14, NKAPL, DNAJC5G, NCAPH, HOXC4, HS1BP3, FLI1, ZNF385A, PDGFRB, CTNNB1, SMIM8, NFE2, CPAP, CTSA, TRIM17, YRDC, HTR2B, SOFU1, BEST1, DIPK1C,
GDF5, OPTN, TRIM3, ALDH2, AP5B1, ATF3, ADCK2, UBE2A, ARHGAP45, CYP8B1, STYK1, CROT, CBLB, CFLAR, ZNF250, CPS1, GJC3, CLEC16A, THBD, PAF1, DAD1, WBP4, RNF185, OR4D5, CDK19,
STK32B, SGMS2, WDSUB1, LRRK2, FAM216B, RPL18A, PLTP, ITPK1, C6orf15, HSD17B12, SLC39A13, PLA2G2C, ZNF580, GCM2, ABCB8, FAM217A, LOXL4, RASIP1, KDM5C, MYOC, ALOX12B, SLC26A6, PGLS, TRIM6-TRIM34, CD6,
MUTYH, PAX9, CLDN10, C1QA, SNX18, GATA4, SPAG1, DRAM2, SLC31A2, NACA, GIPR, RNPEPL1, TRIR, NUDT21, ENKD1, CFH, SMYD4, TREML2, YAP1, GPR84, MTA3, PTPRB, CLDN18, HOXB9, BRD2,
KIAA0513, KIF9, F2, FBXO6, SUSD6, ME2, WDR55, SPACA1, YIPF7, NQO2, MICALL1, PRDX4, ITGB8, SELENOP, S100A16, WDR5B, CCHCR1, RCC1L, TLN1, DUSP29, IZUMO1, GPR45, AHCYL1, CITED1, CPN1,
ACTA1, PIGV, LCA5L, SETD7, ITGAL, PABPN1L, PLA2G7, TKT, GBP7, ING3, STIM1, BCAR3, IDNK, AADACL4, SH3BP5, TRIM56, MRGPRX3, NKG7, FSHB, ECM1, SCIN, MMP11, TVP23A, ARMC2, AAAS,
GLUD1, ODAD1, EXOSC2, DNAAF11, PSPH, TADA2A, H2AC25, C16orf90, FBXL15, NR4A2, WDR31, ELOC, INHBC, CPNE2, CALML4, CPB1, ZNHIT6, BST1, CNPY1, RHOBTB3, PIK3R1, ADAMTS12, ATAD2, CDKAL1, FGD4,
WHRN, DIS3L2, ADCK5, PRSS23, SIN3B, MROH7, DYNC2LI1, FIRRM, THBS1, DRC3, CCNI, RNF40, SLC25A3, NHEJ1, ARHGAP25, FAM78A, ADAM21, BRPF1, TSC22D1, KRT18, ADRA2C, C3AR1, LPXN, GLE1, ANAPC11,
CYP4F22, MEX3A, TFB1M, ZNF717, KRT5, POMGNT1, HADH, ITIH1, GSDME, GZMH, SPATA19, DCLK1, PCGF2, GPCPD1, IBA57, MRPS24, EXOSC1, TRPC7, DSG1, PSMA1, ETV6, GCK, SNAI1, ACY3, AAR2,
PRPS1L1, NEURL1B, CAPNS1, SLC9A5, IFITM3, CTNNAL1, CCN5, CCDC177, PDCD11, TRAPPC2L, GCC2, TAS2R40, GPRC5C, CCDC38, PGCKA1, ZAN, CEP72, LZTS2, ST6GALNAC2, PROC, CYP39A1, COL15A1, SERPINI2, MMP14, H1-8,
RMND1, FSD2, ARHGAP33, KLC3, RBM47, TEX55, PROZ, PDIA3, ATP6V0A4, TDRD5, GGH, HES6, GUCA2A, ITPRIPL1, SLC9B2, STK32A, ALOX5AP, BCL2L2, C1GALT1, TIPIN, ARHGAP44, MYO1H, PNPLA2, RIBC2, IGFBP6,
TICAM1, COL27A1, FABP2, FAHD1, PLA2G10, VWA3A, EMP1, INTS14, G3BP1, SLC6A20, ST6GALNAC4, FOXO1, CREB3L2, CBY1, MYOF, KAT2B, FOXO4, AK8, APOE, B9D2, HABP2, CD302, KLHDC7A, TAS2R10, RYR1,
PLXNB2, MTUS1, SLC20A1, TNR, ESCO2, OR6B1, IP6K3, KDM4B, GPR39, GJA5, KRT84, GXYLT1, CES3, NUMA1, SPARC, SLC12A4, IL1A, SON, ABHD4, PFDN1, SSH1, TUSC1, FOXJ1, OXA1L, XRCC2,
RPTN, C2orf68, CYYR1, ARL4D, NPFF, DENND10, KCNJ10, CD320, NT5DC2, TMEM39B, RAB19, HARS2, PDZK1, VAT1L, ANKRD60, EPS15L1, COMMD5, YWHAH, HIGD1B, LAMB1, HSH2D, NMD3, HSP90AB1, ADRM1, PSD2,
CENPH, RASSF9, CASKIN2, MMP9, SLC15A5, LURAP1, XYLB, LIFR, IL9R, SAXO1, PLEKHF1, PTBP3, ICMT, NEK5, RAD51, CDKN1A, ITGB3BP, GLIS3, CDHR1, CRHR2, KLK7, SIK2, ZNF354C, CTSC, ITGB4,
MND1, DNM3, C8orf74, MED26, ANGPT2, SMC1B, SPTY2D1, SERPINB9, DET1, CHRAC1, PACS2, CEP295NL, EFS, UBE2W, POLD4, CLDN8, STK39, PRSS27, C19orf67, TMEM258, GLIPR1L2, ADAM12, SCNN1G, AREG, WNT11,
CGNL1, KANSL3, SUMO3, NWD1, MUC13, ELK4, GNPAT, IL22RA1, SLC68A1, INPP5J, ZFP42, SAMD8, PSAT1, ITGA1, LEPR, DNAJC1, PDZK1IP1, PDE6A, CES4A, TCF23, RLBP1, CFAP53, NAT9, PPM1L, ZBTB26,
GRXCR2, ALKBH5, PGGT1B, PLAGL1, ANXA5, PLEKHM1, ELOVL3, BDKRB1, DHRS7, CRYBG2, STK24, CMTM8, KIF1C, TFRC, TMEM154, ESAM, TMEM121B, ACTA2, HOMER3, CLIC3, SALL2, C1orf21, PPM1D, DCST1, ANKIB1,
HNF4A, GLP2R, LEFTY1, DNM1, SOX17, BANF1, CASZ1, PEX10, TKFC, TOP3B, DUSP13B, LNX2, DDAH2, CYB5D2, CLK2, GALNT11, EDF1, TTLL3, ATP5F1A, DNAH10, RPS27L, MSI1, C19orf25, MACROH2A2, FAM219B,
C12orf71, AGBL3, KLHDC8B, SSH2, RHOD, ZFP36L1, ELF2, GEMIN6, RIPK1, DISP1, DRC9, SEMA7A, TIMM50, SLC22A8, KPLCE, AKAP8, PTAR1, TBCCD1, GPX8, METRN, RCBTB1, CYTL1, TMEM144, KRT81, NANS,
CAVIN2, GJB6, BTNL2, F5, PLEKHG3, RASSF2, MDK, MRRF, TBX10, ATP2A3, FASLG, RAB28, COL11A1, EAF1, LRRC8A, PPM1B, FZD9, TUBE1, PREP, MMP28, MCTS1, DCDC2, HGH1, ODF2L, HYLS1,
MAG, PROM2, STK11, KMT5C, AK3, NUFIP1, A2M, LEO1, TAAR5, GM2A, GNPNAT1, SRXN1, PRKRIP1, TMEM11, TMEM176B, UQCR11, OOEP, EXOSC6, FBXO5
